Organism: Mus musculus
Source: CellMarker 2.0
Tissue: Brain
Condition: normal

Marker genes (1):
- Cd44 (CD44 antigen): experiment (PMID 35025109)

Cell type: Central nervous system cell, Brain
Papers: MAC2 is a long-lasting marker of peripheral cell infiltrates into the mouse CNS after bone marrow transplantation and coronavirus infection. Glia 2022 (PMID 35025109)
